# cerebellar ataxia, impaired intellectual development, and dysequilibrium syndrome 2

Organism: Xenopus tropicalis
Source: Alliance of Genome Resources disease annotations
Evidence codes: IEA electronic annotation

A cerebellar ataxia, impaired intellectual development, and dysequilibrium syndrome that has material basis in homozygous mutation in the WDR81 gene on chromosome 17p13.3.

Associated genes (1):
- wdr81 (WD repeat domain 81): implicated via orthology, IEA based on WDR81 (Hsa)

Identifier: DOID:0070557
Synonyms: CAMRQ2; CAMRQ syndrome 2; cerebellar ataxia and mental retardation with or without quadrupedal locomotion 2; CEREBELLAR ATAXIA, INTELLECTUAL DISABILITY, AND DYSEQUILIBRIUM SYNDROME 2; cerebellar ataxia, mental retardation, and disequilibrium syndrome 2; cerebellar ataxia, mental retardation, and dysequilibrium syndrome 2
Parent terms: is a cerebellar ataxia, impaired intellectual development, and dysequilibrium syndrome
